Phenotype: RNA accumulation: decreased (hydroxyurea)
Species: Saccharomyces cerevisiae S288C
Database: Saccharomyces Genome Database phenotype annotations
Parent terms: is a RNA accumulation: decreased

Genes whose perturbation gives this phenotype (5):
- CDC36 (CCR4-NOT core subunit CDC36): null, classical genetics PMID:16275785
- MOT2 (CCR4-NOT core ubiquitin-protein ligase subunit MOT2): null, classical genetics PMID:16275785
- NOT5 (CCR4-NOT core subunit NOT5): null, classical genetics PMID:16275785
- POP2 (CCR4-NOT core DEDD family RNase subunit POP2): null, classical genetics PMID:16275785
- WTM2 (transcriptional modulator): null, classical genetics PMID:16980392
